Cercopithecine betaherpesvirus 5 envelope protein US28 (gene: US28)
Homo sapiens, Enrichr library Virus-Host PPI P-HIPSTer 2020

Set type: human proteins that interact, or are predicted to interact, with a virus or viral protein
Resource: http://phipster.org/

Genes (11):
STAT3, STAT1, ATM, YWHAZ, YWHAH, YWHAG, YWHAE, BAG3, ESR1, SRC, GRB2
